Organism: Xenopus tropicalis
Source: Gene Ontology annotations
Aspect: biological process
Evidence codes: IBA biological aspect of ancestor; IEA electronic annotation

Genes annotated directly (1):
- arpin (actin related protein 2/3 complex inhibitor): acts upstream of or within, IEA | involved in, IBA

Further genes annotated to more specific terms (2):
gmfg, gmfb

GO term: negative regulation of actin nucleation
Any process that stops, prevents, or reduces the frequency, rate or extent of actin nucleation, the initial step in the formation of an actin filament in which actin monomers combine to form a new filament.
Identifier: GO:0051126
Synonyms: down regulation of actin nucleation; down-regulation of actin nucleation; downregulation of actin nucleation
Parent terms: is a regulation of actin nucleation; is a negative regulation of cytoskeleton organization; is a negative regulation of supramolecular fiber organization
Regulates: negatively regulates actin nucleation
Child terms with annotated genes: negative regulation of Arp2/3 complex-mediated actin nucleation (2)
